Rhinoceros sondaicus: curated Gene Ontology annotations
Source: UniProt-GOA
Evidence codes: ISS sequence or structural similarity

mitochondrial inner membrane (cellular component, GO:0005743)
- MT-CYB (Cytochrome b): located in, ISS
